Organism: Homo sapiens
Source: ChEA3 tissue library, all tissues
Content: genes co-expressed with the factor in samples of this tissue

Co-expressed genes (300):
VWC2, ZNF562, RP11-747H7.1, GCNT2P1, MARK2P8, CDC42EP3P1, ASS1P5, CICP19, SGCD, RP11-420J11.1, MMP20, RP11-1148O4.1, OFD1P17, RP11-298A10.1, MAN1A2P1, TMCC3, PPP1R8P1, TUBB8P1, RP4-738P11.4, AC073135.8, CICP6, RBM17P2, AWAT1, GABRA6, CKBP1,
DDX17, DUXAP1, CEP78, YAP1, RP11-641C17.4, AC005758.1, COX4I1P1, RP11-487I5.4, FBXO47, CNGA1, OPN5, RP11-479F13.1, MACF1, CTD-2012B7.1, NUFIP2, RBM27, RPS15AP36, CDC27, RP11-478H16.1, ACER2, SLC26A5, SMG1, AC007679.4, NFAT5, RP11-351O1.4,
SPHK2, R3HDM2P2, RP1-102G20.4, NSD1, RPS4XP21, MIB1, RP11-206P5.2, AEN, MBTD1, PANK3, OVOL3, MEX3C, B3GNT5, SP1, PTAR1, LRBA, SSX6P, KDM3B, BIRC6, HNRNPU, CTD-3233P19.8, TRIP12, XPO1, RNF169, VAX1,
SDHDP6, MDN1, USP24, UTRN, WDFY3, TDRD5, TOP2B, WNK1, SFPQ, NR2C2, TFAMP1, GDPD3, USP34, CTD-2353N24.1, CEP350, ATM, HERC1, BLTP1, RANBP2, USP9X, KAT6A, RP11-345I18.4, RPS20P4, ADAMTS20, UBR5,
KIAA1671, ADGRL2, PRKDC, FAM241A, TAOK1, AFF4, CCDC144A, PCNX1, LRP6, MTCYBP21, EP300, WDR26, NCOA2, TCF20, ICE1, CACHD1, GPBP1L1, GRIK5, CYP4F22, CDC27P1, UBR4, STRN, SP3, TNKS2, VPS13D,
HUWE1, DDX6, MED13, RPRD1A, CNOT1, AFDN, ASCC3, RLIM, NOPCHAP1, DYRK1A, ZXDC, CFAP263, TNN, DYRK2, PCM1, FEM1B, CRYBG3, ZNF780A, HECTD1, LPP, GTF2I, PTPN13, SYNE2, TRAPPC8, VPS13C,
FXR1, SCAF8, GAL3ST2, ENPP7P14, ARHGAP42, RP11-346J10.2, IPO5, MYCBP2, ZC3H11A, PIK3C2A, QSER1, G3BP1, CGNL1, MTOR, PURB, MED13L, RCOR2, EIF4B, KLHL15, PPP1R12B, FMR1, PLCG2, SACS, DMXL1, ZNF969P,
TNPO1, AFF1, CCDC125, ATP11B, NR5A2, SPG11, TM9SF3, ZBTB37, BRWD3, EPC2, ZNF609, ZSCAN22, USO1, VIT, CHD4, TRA2B, AHCTF1, ALMS1, MPDZ, ARL5A, ZNF280C, TRIM71, SLCO5A1, HECTD4, LGI1,
SLC9A7P1, ARFGEF1, ZFYVE19, KIF13A, SUDS3, HAPSTR1, PDS5A, RYK, PTPRS, SPTBN1, TASOR2, CFLAR, TRRAP, NIPBL, ELK4, LIFR, FOXN3, VN1R7P, CEP120, ZDHHC20, ADCY10P1, PKMP4, RALGAPB, TPR, HIPK3,
BRD1, MGA, ZDHHC4P1, CTD-2372A4.1, RC3H2, MGAT4D, EP400, PRRC2B, OGA, LIN28A, DNAJC10, ANKRD17, KIAA1328, TJP1, TRANK1, TBC1D1, SPATA45, TMPO, PTPRG, CEMIP2, DICER1, DDI2, RIF1, SMAD5, ZNF24,
UBXN7, RBM12, USP25, MYH10, COPG2, ASPM, TMEM131, ARL5B, SMCHD1, ARHGEF12, NANOGNB, BLOC1S6, CPD, ERBIN, TNKS, ZKSCAN8, TRAPPC10, NEBL, ACVR1B, FRY, PPP4R3A, YLPM1, ZNF507, CREBBP, NOTCH2,
FMO1, CHD2, RIC1, SMARCC1, SMAD2, VPS13A, ZBED6, ADD3, SLC5A3, KDM7A, TCF7, FRAS1, IL5RA, BTAF1, ECPAS, DCHS1, DENND4C, TAPT1, TNRC6A, CDKN1B, SETD2, CEP192, WAPL, ZBTB44, ZMYM2

Transcription factor: SMAD4 (SMAD family member 4)
